Organism: Homo sapiens
Source: Harmonizome dataset DISEASES Text-mining Gene-Disease Association Evidence Scores
Set type: disease
Association: gene-disease associations from automated text-mining of biomedical literature
Measurement: association by text-mining

Genes (31):
TENM1 CD6 KRT20 KRT7 NQO1 PIP SLC5A7 NBL1 APOLD1 NME1 KRT5 ESAM EGFR NRAS TP53 KRAS MIB1 HRAS CD27 MKI67 KRT19 MUC2 MUC5B TPBG CHGA
FLT1 VEGFA ANKRD11 ALB HBA1 WAPL

Gene set: anal canal cancer
A large intestine cancer that is located_in the terminal part of the large intestine. (Human Disease Ontology, DOID_0050688)
